Organism: Homo sapiens
Source: ChEA3 tissue library, upper GI
Content: genes co-expressed with the factor in samples of this tissue

Co-expressed genes (300):
HNRNPKP2, TMSB4Y, HERC2P10, NLRP6, AC007325.3, AC023491.1, CPNE9, CTD-2015B23.2, NPIPB8, RP11-26H16.4, PGGT1BP1, RP4-781L3.1, ANKRD26P4, RP4-725G10.3, PROS2P, TGM7, TAS1R1, FCRLB, BMPR1AP1, PPP1R14D, RPTN, TLDC2, PIGCP1, RP11-540D14.8, EEF1A1P3,
RP5-877J2.1, LY75-CD302, IL24, PDCD6IPP1, RP4-775C13.1, MROH7-TTC4, ZNF324B, RPL23AP17, ZC3H11B, PITX2, KCNG3, IPO7P1, CTD-2554C21.1, CHADL, AC009065.1, DNASE1L1, ICAM5, ZNF319, IL18R1, AGTR1, GCH1, PIK3R5, DPY19L1P2, GNLY, GPAT3,
SLC43A3, MOGS, TNFRSF10D, KLHL2P1, CORO6, POM121B, TMEM170B, SYS1-DBNDD2, NUS1P1, PKHD1L1, SLC10A6, CLDN16, AL513122.2, RP11-174O3.3, AC007318.5, CD4, RP11-488C13.1, CCN3, TPI1P1, TBX5, RP11-514O12.4, CTD-3138B18.4, B3GALT4, APOBEC3F, PODXL,
SH3PXD2B, CITED4, PMEL, PTPN18, PRDM8, BCL6B, RPL21P5, CILP, TMEM229B, PLB1, ASIC1, UBASH3B, STARD8, P2RX1, LONRF3, TNFRSF10C, PVRIG, RGS18, KLHDC7B, KIF13A, DNM1P47, LATS2, AC073052.1, ACP5, CSF2RB,
RAB11FIP3, STAT5B, NCKAP5L, CCT6A2P, PLPP7, AGFG2, THBD, C4B_2, MFHAS1, BBC3, CD69, RASA4DP, MFAP3L, RIPK3, FMN1, TCAF1P1, BCL2A1, WASF1, RPS10P3, SHF, FASTKD4, ATF6B, NCF2, ADPRH, TXNDC11,
MAT2A, ACP2, PTPN22, ATP8B2, DCP2, IL2RA, PPP1R37, RAB3IL1, RP11-889L3.1, F8, CMKLR1, SHKBP1, PIWIL4, SPATA2, SLC43A1, FZD4, TACR2, MS4A4A, MAPRE1, MAMLD1, PLSCR4, VAC14, RPRM, AMIGO3, QNG1,
WASH6P, RPL7P9, PSEN1, MAP4K2, PCGF5, RP11-462L8.2, SAMD8, S100A4, SPDYA, RP11-864N7.2, RPL6P27, ETF1, CARMIL2, MFSD2A, STX1B, MTATP6P2, BBS5, DCTD, ITGAM, POU3F3, CXCL12, SAP30L, FXYD5, KAZN, MIDN,
FAM78A, ERP44, KLHL36, RP13-198D9.4, MED25, AC069368.3, SLC45A3, PHGDH, KBTBD11, PHB1P18, SEC22C, RP11-390F4.2, RP11-629B11.4, BBS9, ABHD14B, PLCB3, RP5-824H1.1, SUMO1P4, CTC-559E9.2, RP11-234B24.5, SSR1, MCMBP, KLHL11, RP11-391L3.5, SLC2A3,
RALGDS, TNK2, ATP13A3, MCL1, NLRC5, NDE1, MSNP1, HOMER2, ACBD5, CASP1, NIF3L1, ST8SIA6, TMEM150A, PPP6C, PLEKHB2, CATSPERH, TOB1, IQCB1, SEPTIN14, PTPRJ, FAM169A, MS4A6A, ZNF217, KCTD19, DOCK2,
MAPK12, RASSF5, MX2, STX3, HVCN1, MYO1F, TRIM25, SPDYE6, RPL23A, PDIA3P1, RPS4XP10, SUSD1, FOXD1, TCEANC, RNPS1, RBMX, GIMAP1, INTS5, TCEA2, THEM4, CREBRF, OSER1, LRRC8D, ADD1, VMAC,
HSP90AB7P, RP11-1012A1.4, PTPRO, ADM, RAB6C-AS1, ARHGAP10, CRY2, HLA-E, LIPA, UTP18, IL15RA, TEAD2, TRAM2, DAPK3, EHD3, PLXDC2, RRM2B, SETDB1, BAIAP2, RPS4XP13, NOTO, DDX3X, SLC17A5, MMP14, KLHL6,
ST13P6, CCL28, PTPRB, NPLOC4, METAP1, DDX59, CENPT, ETS1, RPL7AP6, GABRG3, ELP4, HOXB4, RPL4P6, TGIF1, CWF19L1, SGMS2, PPM1F, PTPN23, GPR27, SLC9B1, TLR4, UBR7, H2BC21, RP11-434D2.9, IFIT3

Transcription factor: IRF9 (interferon regulatory factor 9)
